Adeno-associated virus - 2 Rep 40 protein
Homo sapiens, Enrichr library Virus-Host PPI P-HIPSTer 2020

Set type: human proteins that interact, or are predicted to interact, with a virus or viral protein
Resource: http://phipster.org/

Genes (9):
- ATM (ATM serine/threonine kinase)
- GRB2 (growth factor receptor bound protein 2)
- SFN (stratifin)
- YWHAB (tyrosine 3-monooxygenase/tryptophan 5-monooxygenase activation protein beta)
- YWHAE (tyrosine 3-monooxygenase/tryptophan 5-monooxygenase activation protein epsilon)
- YWHAG (tyrosine 3-monooxygenase/tryptophan 5-monooxygenase activation protein gamma)
- YWHAH (tyrosine 3-monooxygenase/tryptophan 5-monooxygenase activation protein eta)
- YWHAQ (tyrosine 3-monooxygenase/tryptophan 5-monooxygenase activation protein theta)
- YWHAZ (tyrosine 3-monooxygenase/tryptophan 5-monooxygenase activation protein zeta)
